SOX13 (SRY-box transcription factor 13)
Homo sapiens, ChEA3 tissue library, upper GI

Content: genes co-expressed with the factor in samples of this tissue

Co-expressed genes (300):
GAPDHP2, RP11-136C24.3, ADAM18, RP11-416H1.1, TUBG1P, TPT1P1, DCDC2B, CLYBL, NPM1P46, NOL11, RP1-97D16.1, THSD7B, FOXI2, RAC1P1, GRM2, EN2, RSL24D1P6, LOXHD1, RPL7AP14, ACTN3, RP1-66C13.4, EIF3LP2, RP11-498D10.8, RP11-179D22.1, GSTA11P,
SNRPCP17, BSG, LIN28A, GEMIN8P3, OR7E66P, RP5-1107A17.2, CRYGD, UBALD2, RP11-90D4.4, BTF3P8, AC026150.6, SMLR1, GOLGA6L7, BORCS7-ASMT, NOTCH2P1, DLG5, RAB23, FCHSD1, ZMYM3, ZNF609, PITPNM1, ABCA2, PNKDP1, NIPA2, PRMT8,
GCNA, WFDC8, FAM120C, B3GALNT2, POU6F2, CIMAP1C, RP11-307P22.1, SFXN3, NKX2-1, PWWP2B, PALS1, OR4K2, EQTN, RP11-12A2.1, EMC8, MNX1, FAM181B, BCAT2, PPIAL4G, LNX2, GAPDHP60, RP11-883G10.1, RASL11A, RP4-800M22.4, MAP2K3,
RP11-140L24.4, NPM1P8, POU3F1, ANK1, AC068724.1, SLC27A4, CYP26A1, PHLPP1, TOR1A, HMGB3P20, RPL6P25, DLAT, RP11-415K20.1, EVA1C, SLC8B1, STAU1, NUDT18, RPL4P2, RP11-325P15.2, FKBP1C, TXNRD3, UNC93B6, RMND1, CTBP1, ZFAND3,
RASL10B, ENPP7P8, CDPF1, ANKRD9, GCNT7, NUP153, TOR4A, PTGR1, RP11-697N18.1, ZNF280C, PUDP, CYP2T1P, NELFB, RP11-814E24.1, GUCY2F, HMGN1P18, DRD5, SLC19A4P, SLC15A4, NCOA4, RBM38, KCNT1, RP11-460I13.6, UPF1, EPB41L1,
ITGB6, STAT1, ACADS, RP5-837I24.1, HOOK1, PROSER2, ACTR3, SPATA2, PAPOLA, SORCS2, SLC31A1, LRRC45, BLM, NPM1P21, CLUH, TMEM171, SULT1C5P, INKA2, TICAM1, MTSS2, PIK3R2, NSMF, AZIN1, MEX3C, ELL3,
NUP98, TONSL, BATF2, TIGIT, AKIP1, MROH7, RAP1GAP, GRHL2, TMEM164, CA2, ZC3H4, WASHC2C, HBM, NFATC2IP, GLMP, EFNA2, ULK4, GMPR, U2AF2, MTA1, ABC13-47656900H15.1, SLC27A1, SCN1A, RP11-80H5.5, DOT1L,
POM121, PNCK, CTD-2501B8.1, SLC4A1, CHPF, UBAC1, GSR, ATOSB, EIF2AK1, CDK18, XXBAC-B562F10.11, DMTN, PSME4, RBCK1, SLC1A1, RTKN, RP11-402J6.3, CCDC87, SIN3A, HK1, LRATD2, CYP26C1, RANGAP1, ZC3H7B, CTD-2272G21.2,
MAN2B1, TMPPE, FAM199X, CNOT6LP1, PFKP, CA1, RIOK3, MRPL12, MARCHF5, EIF4G1, CD46P1, MARCHF3, SPINT1, TPT1P8, TMED8, RP11-603B24.2, BAK1, RAB19, ADGRG1, FRG2B, GDA, BORCS5, HBD, SHLD2, AC073065.3,
MDC1, AOC1, PFN1P1, CAPN1, ZNF587B, EPPK1, RHBDF2, ARG1, CHST7, TAL1, CTD-2666L21.2, IKBKE, ITPRID2, RP11-12J10.3, PGPEP1, STX18, FBXO11, RP11-507E23.1, SLC1A5, POU2F1, RPSAP45, SLC34A3, POMT2, HNRNPUL2-BSCL2, INTS1,
FAAP24, EIF2S2P3, TMEM106C, RBM14, PPP1CC, AAMP, RPL5P8, XPOTP1, RABL6, HEMGN, HOXA11, GLRX5, RP11-204C16.4, UBE3D, AGRN, ADGRG6, DTX3L, CHST2, ZNF438, DLST, ARHGEF16, AC004381.6, GATA1, RP11-959F10.5, MYORG,
TRPM4, ZNRF2, KAT14, ADAMTS7P3, HMOX2, NAPRT, ANXA4, SUMF2, LDHD, SNAP23, PSKH1, EIF3C, NUTM2G, TCF12, TEAD3, TMCC2, FBXO9, HSF1, KCNG1, CHP1, RPL22P11, AC093162.5, KLK4, TNFRSF8, BDH1
